Organism: Gallus gallus
Source: Gene Ontology annotations
Aspect: biological process
Evidence codes: IEA electronic annotation

Genes annotated directly (3):
- BECN1 (beclin 1): involved in, IEA
- HNRNPU (heterogeneous nuclear ribonucleoprotein U): involved in, IEA
- KAT2B (lysine acetyltransferase 2B): involved in, IEA

GO term: positive regulation of attachment of mitotic spindle microtubules to kinetochore
Any process that activates or increases the frequency, rate or extent of attachment of spindle microtubules to kinetochore involved in mitotic sister chromatid segregation.
Identifier: GO:1902425
Synonyms: positive regulation of attachment of spindle microtubules to kinetochore involved in mitosis; positive regulation of attachment of spindle microtubules to kinetochore involved in mitotic sister chromatid segregation; positive regulation of attachment of spindle microtubules to mitotic chromosome; up regulation of attachment of spindle microtubules to kinetochore involved in mitosis; up regulation of attachment of spindle microtubules to kinetochore involved in mitotic sister chromatid segregation; up regulation of attachment of spindle microtubules to mitotic chromosome
Parent terms: is a positive regulation of attachment of spindle microtubules to kinetochore; is a regulation of attachment of mitotic spindle microtubules to kinetochore
Regulates: positively regulates attachment of mitotic spindle microtubules to kinetochore
